# negative regulation of G protein-coupled receptor signaling pathway

Organism: Caenorhabditis elegans
Source: Gene Ontology annotations
Aspect: biological process
Evidence codes: IBA biological aspect of ancestor; IEA electronic annotation

Any process that stops, prevents, or reduces the frequency, rate or extent of G protein-coupled receptor signaling pathway.

Genes annotated directly (1):
- grk-2 (G protein-coupled receptor kinase 2): involved in, IEA

Genes annotated directly: involved in, IBA (11):
- rgs-1 (RGS domain-containing protein;Regulator of G-protein signaling rgs-1)
- rgs-10 (Regulator of G-protein signaling rgs-10)
- rgs-11 (Regulator of G-protein signaling rgs-11)
- rgs-2 (RGS domain-containing protein;Regulator of G-protein signaling rgs-2)
- rgs-3 (RGS domain-containing protein;Regulator of G-protein signaling rgs-3)
- rgs-4 (RGS domain-containing protein)
- rgs-6 (Regulator of G-protein signaling rgs-6)
- rgs-7 (C2 domain-containing protein;RGS domain-containing protein;Regulator of G-protein signaling rgs-7)
- rgs-8.1 (RGS domain-containing protein)
- rgs-8.2 (RGS domain-containing protein)
- rgs-9 (Regulator of G-protein signaling rgs-9)

Further genes annotated to more specific terms (4):
grk-1, adah-1, pde-4, arr-1

Identifier: GO:0045744
Synonyms: down regulation of G-protein coupled receptor protein signaling pathway; down-regulation of G-protein coupled receptor protein signaling pathway; downregulation of G-protein coupled receptor protein signaling pathway; negative regulation of G protein coupled receptor protein signaling pathway; negative regulation of G protein coupled receptor protein signalling pathway; negative regulation of G-protein coupled receptor protein signaling pathway
Parent terms: is a regulation of G protein-coupled receptor signaling pathway; is a negative regulation of signal transduction
Regulates: negatively regulates G protein-coupled receptor signaling pathway
Child terms with annotated genes: desensitization of G protein-coupled receptor signaling pathway (2); negative regulation of dopamine receptor signaling pathway (1); negative regulation of adenosine receptor signaling pathway (1); negative regulation of adenylate cyclase-activating G protein-coupled receptor signaling pathway (1)
